Organism: Homo sapiens
Source: Harmonizome dataset GO Biological Process Annotations 2025
Set type: biological process
Association: gene-biological process associations from curated gene annotations
Measurement: association by literature curation

Genes (16):
CUTC SLC30A10 PRNP ARF1 MT2A XIAP APP ATP7A ATP7B CCDC22 CP ABCB6 PRND ANKRD9 COMMD1 COX19

Gene set: copper ion homeostasis
Any process involved in the maintenance of an internal steady state of copper ions within an organism or cell. (Gene Ontology, GO_0055070)
Link: http://amigo.geneontology.org/amigo/term/GO:0055070
